# negative regulation of stem cell proliferation

Organism: Caenorhabditis elegans
Source: Gene Ontology annotations
Aspect: biological process
Evidence codes: IMP mutant phenotype

Any process that stops, prevents or reduces the frequency, rate or extent of stem cell proliferation.

Genes annotated directly (1):
- pop-1 (Protein pop-1): involved in, IMP (occurs in seam cell; happens during WBls:0000107) PMID:31740621

Identifier: GO:2000647
Parent terms: is a negative regulation of cell population proliferation; is a regulation of stem cell proliferation
Regulates: negatively regulates stem cell proliferation
